Factor: RUVBL2 (RuvB like AAA ATPase 2)
Species: Homo sapiens
Database: GTRD 20.06
Method: at least one ChIP-seq meta-cluster of the factor in the promoter, -1000 to +100 bp from the transcription start site

Bound genes (45):
- AC009133.4
- AGBL5 (AGBL carboxypeptidase 5)
- AGBL5-AS1 (AGBL5 antisense RNA 1)
- AL138831.1
- ARHGDIA (Rho GDP dissociation inhibitor alpha)
- CALM2 (calmodulin 2)
- CCDC97 (coiled-coil domain containing 97)
- CHMP6 (charged multivesicular body protein 6)
- COX20 (cytochrome c oxidase assembly factor COX20)
- CPPED1 (calcineurin like phosphoesterase domain containing 1)
- DGKQ (diacylglycerol kinase theta)
- DHRS2 (dehydrogenase/reductase 2)
- DPY19L4 (dpy-19 like 4)
- ENPP3 (ectonucleotide pyrophosphatase/phosphodiesterase 3)
- ENSG00000228265
- ENSG00000229766
- ENSG00000259522
- ENSG00000273269
- ENSG00000279901
- GEMIN7 (gem nuclear organelle associated protein 7)
- H2BC5 (H2B clustered histone 5)
- IDUA (alpha-L-iduronidase)
- ILF2 (interleukin enhancer binding factor 2)
- IPO4 (importin 4)
- KCTD5 (potassium channel tetramerization domain containing 5)
- KMT5B (lysine methyltransferase 5B)
- MARK4 (microtubule affinity regulating kinase 4)
- MAZ (MYC associated zinc finger protein)
- MCRIP2 (MAPK regulated corepressor interacting protein 2)
- MED23 (mediator complex subunit 23)
- METTL26 (methyltransferase like 26)
- MLEC (malectin)
- MRPS31P5 (mitochondrial ribosomal protein S31 pseudogene 5)
- MZT2A (mitotic spindle organizing protein 2A)
- NOP58 (NOP58 ribonucleoprotein)
- NUDCD3 (NudC domain containing 3)
- PCBP1 (poly(rC) binding protein 1)
- PCBP1-AS1 (PCBP1 antisense RNA 1)
- PRRC2A (proline rich coiled-coil 2A)
- RALY (RALY heterogeneous nuclear ribonucleoprotein)
- SMPD4BP (sphingomyelin phosphodiesterase 4B, pseudogene)
- SNAI1 (snail family transcriptional repressor 1)
- TMX4 (thioredoxin related transmembrane protein 4)
- TRIM47 (tripartite motif containing 47)
- ZNF839 (zinc finger protein 839)
